# Malignant neoplasm of kidney, except pelvis

Organism: Homo sapiens
Source: Enrichr library PheWeb 2019
Set type: genes mapped to variants associated with a trait
Resource: http://pheweb.sph.umich.edu/

Genes (22):
- CPVL (carboxypeptidase vitellogenic like)
- FSIP1 (fibrous sheath interacting protein 1)
- SH3BP4 (SH3 domain binding protein 4)
- KLHL25 (kelch like family member 25)
- RP2 (RP2 activator of ARL3 GTPase)
- APOL3 (apolipoprotein L3)
- CSMD1 (CUB and Sushi multiple domains 1)
- SLITRK6 (SLIT and NTRK like family member 6)
- SHISA9 (shisa family member 9)
- TMEM45B (transmembrane protein 45B)
- ANKRD7 (ankyrin repeat domain 7)
- ADIPOQ (adiponectin, C1Q and collagen domain containing)
- LINC01545 (long independently transcribed non-coding RNA 1545)
- TRIB2 (tribbles pseudokinase 2)
- SLC13A5 (solute carrier family 13 member 5)
- PHACTR1 (phosphatase and actin regulator 1)
- TLN2 (talin 2)
- LGI2 (leucine rich repeat LGI family member 2)
- SLC35F5 (solute carrier family 35 member F5)
- ERICH1 (glutamate rich 1)
- MTRNR2L11 (MT-RNR2 like 11 (pseudogene))
- CHN2 (chimerin 2)
